Relations of Homo sapiens ZNF625 in curated interaction databases, through Pathway Commons

ZNF625 interacts with CBX5 (IntAct/BioGRID) [PMID 20562864]; GGPS1 (BioGRID) [PMID 33961781]; GRN (IntAct) [PMID 32814053]; KPRP (BioGRID) [PMID 33961781]; KRT40 (IntAct/BioGRID) [PMID 25416956]; KRTAP10-1 (BioGRID) [PMID 32296183]; KRTAP10-3 (BioGRID) [PMID 25416956]; KRTAP10-4 (IntAct/BioGRID) [PMID 25416956]; KRTAP10-7 (IntAct/BioGRID) [PMID 25416956]; KRTAP10-8 (IntAct/BioGRID) [PMID 32296183]; KRTAP10-9 (IntAct/BioGRID) [PMID 25416956]; MADD (IntAct/BioGRID) [PMID 30021884]; PRKN (BioGRID) [PMID 35509820]; RHOU (BioGRID) [PMID 26598620]; RRBP1 (IntAct/BioGRID) [PMID 30021884]; SPRED1 (IntAct) [PMID 32814053]; WFS1 (IntAct) [PMID 32814053].